Organism: Homo sapiens
Source: Harmonizome dataset CCLE Cell Line Gene CNV Profiles
Set type: cell line
Association: gene-cell line associations by copy number variation of gene across cell lines
Measurement: copy number variation by microarray

High copy number (724):
GRWD1, SNAR-A2, NTN5, TYK2, SYNGR4, FDX2, MRPL4, MTRNR2L7, EMP3, TPRX1, SULT2A1, LIG1, SACK1E, SNAR-C5, RAVER1, OR2Z1, RPL18, EHD2, KCNJ14, KIF1A, SNAR-C3, ICAM5, ICAM4, BSPH1, ICAM1,
SELENOW, DBP, ZGLP1, FUT2BP, ZNF33BP1, ELSPBP1, SNAR-C4, CARD8-AS1, PLA2G4C, ICAM3, TMEM143, ZNF114, CA11, SPACA4, CABP5, KDELR1, CRX, ZNF248, ODAD1, GRIN2D, SNAR-A12, SPHK2, SNAR-A13, CYTH2, SNAR-C2,
SNAR-A1, SNAR-C1, LMTK3, RASIP1, MAMSTR, IZUMO1, FUT1, FGF21, FUT2, MON1B, CERS4, ZC3H18, FBN3, CARD8, ACTL9, MARCHF2, ADAMTS10, ZNF414, RAB11B, ANGPTL4, MIR4999, RAB11B-AS1, RPS28, NDUFA7, KANK3,
PRAM1, HNRNPM, MYO1F, DOCK8, MLIP, CCDC38, SDK1, PRKCB, NAPA-AS1, NPAS1, KPTN, DACT3, PTGIR, DACT3-AS1, GNG8, ARHGAP35, PRKD2, STRN4, MIR320E, CALM3, FKRP, TMEM160, MIR3191, MIR3190, BBC3,
ZC3H4, NAPA, SLC1A5, PPP5D1P, SNAR-E, C5AR2, C5AR1, MEIS3, BICRA, ZNF541, INAFM1, CCDC9, DHX34, SAE1, AP2S1, KIF2A, KRTAP5-6, ZNF33A, CRYZ, IGSF9B, SLC1A1, SLC1A6, OR7A5, OR7A10, GTF2H3,
OR7C2, OR7A17, SPINK5, CD320, SLC8A2, CPNE8, ZNF25, MBD3L1, MUC16, OR7G3, OR7G1, ZNF558, OR7G2, OR1M1, ZNF317, OR7D4, OR7D2, CHCHD3, BIN1, ZNF121, ZNF812P, ZNF561, ZNF561-AS1, ZNF562, FBXW8,
RBFOX1, ZNF266, ZNF699, OR7E24, ZNF177, ZNF559, ZNF559-ZNF177, FAM245A, GPR39, GRM8, ZNF560, ZNF426, ETS1, CRTAM, SHFL, RDH8, C3P1, COL5A3, FBXL12, ZNF846, UBL5, PIN1, OLFM2, PNMA8B, PNMA8A,
CCDC8, AP1M2, KRI1, ATG4D, MIR1238, CDKN2D, S1PR5, KEAP1, ANKRD30A, EIF3G, MIR4322, S1PR2, DNMT1, SNORD105B, SNORD105, P2RY11, SYTL5, PPAN-P2RY11, PPAN, ANGPTL6, AQP7, NFX1, JAK2, AQP3, NOL6,
SNORD23, NOP53, DNM2, ILF3, SLC44A2, ILF3-DT, QTRT1, MIR638, MIR1181, CDC37, SHLD2P1, CHMP5, BAG1, SPINK4, TMEM108, MOB2, PPP5C, NANOS2, NOVA2, HIF3A, DKFZP434J0226, IGFL3, IGFL2, IGFL1, IGFL4,
CCDC61, MIR769, PGLYRP1, SUGT1P1, ANKRD18B, PDE4A, B4GALT1, APTX, DNAJA1, SMU1, B3GLCT, TEK, SYMPK, FOXA3, IRF2BP1, MYPOP, SEMA6D, RSPH6A, REXO6P, TMEM215, TBC1D3B, IFNW1, IFNA4, IFNA7, IFNA14,
IFNA21, IFNA17, IFNA5, KLHL9, IFNA6, IFNB1, IFNA13, IFNA2, IFNA8, IFNA22P, IFNA1, LRRC19, IFNK, C9orf72, ANXA2P2, PTENP1, PRSS3, TAS2R39, LRBA, EQTN, IFNA16, IFT74, HACD4, MIR3156-1, MIR876,
SLCO1B3, IFNA10, MOB3B, SULT2B1, ACO1, RIGI, TOPORS, TZMP1, NUTM2A, CIMIP2B, RUSC2, MIR4667, TESK1, CD72, ANKRD30BP3, SNORD121A, UBE2R2, MIR873, UBAP1, RPS6, ACER2, PLIN2, SPATA31F2P, FOCAD, NDUFB6,
RRAGA, SCARNA8, HAUS6, ATP8B5P, FANCG, STOML2, ATOSB, PIGO, VCP, FOXD4, ZNG1A, DOCK8-AS1, SIT1, ARHGEF39, RMRP, CCDC107, CAPZA3, PLCZ1, DNAJB5, PHF24, SPATA31G1, MIR491, MIR4474, TAF1L, PIK3R3,
MIR4473, MLLT3, SLC24A2, DCAF12, UBAP2, KIF24, DENND4C, SAXO1, NUTM2D, NUDT2, SLCO1C1, PDE3A, RSU1P2, UNC13B, MIR3152, MYORG, ARHGAP11B, AEBP2, DMRT2, LINC01242, LOC100506393, DMRT3, LINGO2, ADAMTSL1, GALT,
SPATA31F1, CCL21, IL11RA, CCL27, CCL19, SPMIP6, ENHO, DNAI1, FAM219A, CNTFR, DCTN3, RPP25L, ARID3C, SIGMAR1, CNTFR-AS1, DMRT1, SFSWAP, PLEKHA5, SH3GL2, CNTLN, MMP17, LRCOL1, P2RX2, KCNV2, PUS1,
NOC4L, DDX51, TSHR, MIR4798, PGAM5, PXMP2, TTC39B, LOC389705, PUM3, CER1, POLE, PSIP1, TYRP1, NFIB, DMAC1, FLJ36777, GRPEL1, CFAP184, LOC100129931, TADA2B, VLDLR, VLDLR-AS1, MIR4454, LINC00583, INSL6,
TBC1D14, HTRA3, USP20, LOC100130238, SNORA49, ULK1, EP400P1, EP400, GALNT9, RPTOR, AFAP1-AS1, ANKLE2, AFAP1, PSAPL1, SNAPC3, DCDC2, SH3TC1, LURAP1L, FREM1, CCDC171, GPR78, ERG, ACOX3, TRMT44, MIR378D1,
LOC650293, HMX1, LOC285484, WFS1, JAKMIP1, GLIS3-AS1, GOLGA3, CHFR, MPDZ, LINC01587, EVC2, SMARCA2, BNC2, MSX1, CYTL1, ZDHHC21, ABLIM2, NSG1, S100P, BLOC1S4, MRFAP1L1, EVC, STX18, LYAR, TMEM128,
ZBTB49, INSL4, LOC93622, MAN2B2, MRFAP1, CPZ, RLN1, FBRSL1, STX18-AS1, UHRF2, IL33, LOC100133461, LINC01235, MIR4274, ADRA2C, OTOP1, MIR4472-2, CRMP1, TPD52L3, RFX3, PPP2R2C, ZNF10, ZNF605, CFAP99, MIR4665,
RANBP6, GLIS3, AK3, MIR101-2, RCL1, RNF4, CDC37L1, PLPP6, SPATA6L, MIR620, MIR511, KIAA0232, MAP1LC3B2, USP17L6P, USP17L15, USP17L5, USP17L10, USP17L9P, USP17L28, USP17L22, USP17L21, USP17L20, USP17L13, USP17L12, USP17L11,
USP17L18, USP17L17, USP17L26, USP17L30, USP17L29, USP17L19, USP17L25, USP17L27, USP17L24, LINC00173, LRPAP1, GOLT1B, SPX, RECQL, PLGRKT, SLC75A1, NOP14-AS1, ADD1, NOP14, HTT-AS, GRK4, MLANA, ERMP1, BRD10, TAPT1-AS1,
ZBED11, ZNF518B, TAPT1, HAUS3, MXD4, MIR4800, ZFYVE28, HGFAC, SPRING1, RNFT2, ZNF268, HRK, FGFBP1, FGFBP2, ZNF26, LINC00955, CD274, FAM86EP, TNIP2, LOC439994, DRAM1, ADAMTS7P1, GOLGA6L10, MED13L, FBXL5,
PYROXD1, GLDC, QDPR, CLRN2, ZNF140, BST1, PDCD1LG2, C1QTNF7, TMED11P, RNF212, CD38, KDM4C, CTBP1-DT, LOC100130872, CTBP1, NCAPG, DCAF16, WASHC3, NUP37, MSANTD1, SH3BP2, UTP20, SPIC, FAM193A, ARL1,
SORCS2, LINC01085, HTT, MIR572, LDHB, HS3ST1, GYS2, MYBPC1, CLNK, RLN2, IGF1, SYCP3, CHPT1, SLCO1B1, LINC00485, C12orf42, DOK7, MED28, ASCL1, FAM184B, IAPP, TMEM175, GAK, RIC1, PMCH,
SPON2, STAB2, IDUA, PARPBP, DGKQ, HSP90AB2P, UVSSA, CRIPAK, LCORL, CPEB2-DT, CPEB2, GNPTAB, CC2D2A, SLC5A8, SLCO1A2, PHOX2B, PAH, LDB2, LINC01097, NKX3-2, LINC01096, MIR5091, ATP5ME, PDS5A, SLC2A9,
PIGG, FGFRL1, SLC26A1, KCNJ8, ZNF84, ZNF721, ANO4, SLC17A8, GAS2L3, NR1H4, ACTR6, GOLGA2P5, MIR1827, PROM1, DEFB131A, ZNF141, DTHD1, LOC344967, ZNF876P, ASPNAT, SMIM14, UGDH-AS1, PCGF3, SLC49A3, MYL5,
PDE6B, MAEA, PTTG2, SHISA3, ABCC9, LOC401127, OR7C1, NT5DC3, ZNF333, UGDH, KANK1, TDG, MIR3652, HSP90B1, UQCC6, LETM1, SLC41A2, DEPDC4, TMEM129, SLBP, FAM53A, SCYL2, RAB28, CMAS, ZNF732,
MIR4802, STK32B, PGCKA1, MIR574, NELFA, MIR943, BEND4, SCARNA22, NICOL1, TMEM156, KLHL5, FAM114A1, ARAP2, SYT15, BOD1L1, PHETA1, RGS12, PGM2, RELL1, TBC1D1, RPL9, LIAS, TCP11L2, LIMCH1, POLR3B,
ADGRE2, CKAP4, UBE2K, GRXCR1, NUAK1, TTC41P, DCAF4L1, SLC30A9, TMEM33, UCHL1, GPRIN2, LOC643770, POLN, MIR4497, TRPV4, GLTP, TCHP, GIT2, ST8SIA1, ALDH1L2, C12orf76, ANKRD13A, CHRNA9, RHOH

Low copy number (742):
ANKRD27, MIR548T, DAB2IP, UTP23, RAD21-AS1, MIR3610, RAD21, XPR1, PUF60, NRBP2, CCDC166, LINC02878, SACK1H, MIR4664, ZNF707, MAPK15, MIR937, SCRIB, SHARPIN, WDR97, MAF1, CYC1, GPAA1, ZNF696, MAFA,
ZFP41, GLI4, AARD, THEM6, LYPD2, SLURP1, CYP11B1, LY6E, CYP11B2, LY6S-AS1, LY6E-DT, LY6H, MIR661, EXOSC4, SPATC1, PARP10, GRINA, OPLAH, MIR4663, SACK1A, SACK1A-AS1, TBC1D31, HAS2-AS1, HAS2, EPPK1,
IQANK1, MROH1, HSF1, SCX, HGH1, BOP1, DGAT1, SLC52A2, SCRT1, CATSPERQ, FBXL6, MIR1234, MIR939, CPSF1, TOP1MT, GSDMD, NAPRT, MROH6, EIF3H, DSCC1, UPK1A-AS1, ETV2, ZBTB32, COX6B1, UPK1A,
GAPDHS, ATP4A, LOC100506469, TMEM147, HAUS5, RBM42, HSPB6, PROSER3, LIN37, ARHGAP33, PRODH2, U2AF1L4, IGFLR1, PSENEN, ZFP14, ARC, PSCA, LY6K, LOC100288181, GML, ARHGAP10, MTBP, ADGRB1, PLEC, DERL1,
FBXO32, ZHX1, C8orf76, ZHX1-C8orf76, SLC39A4, NTAQ1, VPS28, ZNF34, ZNF251, PPP1R16A, SLC33A2, LRRC24, LRRC14, C8orf82, RECQL4, GPT, FOXH1, KIFC2, ADCK5, RHPN1-AS1, RHPN1, COL14A1, TIGD5, TAF2, LRFN3,
POLR2I, WDR62, TYROBP, HCST, KMT2B, NPHS1, TBCB, COX7A1, ZNF565, ZNF146, SLC30A8, MRPL13, HAMP, USF2, LSR, ZNF517, RPL8, ATAD2, FFAR2, DMKN, KRTDAP, SBSN, GPR20, LINC01300, PYCR3,
EEF1D, DEPTOR, ASAP1-IT1, CLIP3, THAP8, ALKBH6, SDHAF1, APLP1, KIRREL2, NFKBID, CAPNS1, FAM187B, ZNF16, TONSL, FAM91A1, HPN, FXYD3, ZNF792, FXYD1, LGI4, FXYD7, SCN1B, GRAMD1A, HPN-AS1, ISL2,
SAMD12-AS1, C8orf33, LOC100128682, CCN3, OC90, DENND3, LINC00051, LOC644554, WDR87, ZNF569, ZNF571, ZNF573, ZNF540, ZNF781, ZNF571-AS1, ZFP30, ZNF607, ASAP1-IT2, LINC00536, GSDMC, SYNE4, KLHL38, COLEC10, ENPP2, ZNF572,
LINC00964, SQLE, TRIB1, MIR5196, TMED10P1, ZNF252P-AS1, ZNF252P, FXYD5, SCGB1B2P, SCGB2B2, WTIP, ZNF527, LOC284412, ZNF875, LOC400685, ZNF599, ZNF181, ZNF302, TMEM86B, KCTD15, PPP6R1, HSPBP1, LINC00662, BRSK1, TMEM71,
ARHGAP39, HPYR1, ZHX2, SLC45A4, SPRED3, RASGRP4, GGN, TSLIG3C, PSMD8, DPF1, ACP7, IFNL1, IFNL2, WASHC5, CNOT3, PRPF31, LENG1, TSEN34, TMEM65, PDCD5, ZNF793, ZNF570, LILRB5, MIR5194, NDUFB9,
RNF139, TATDN1, LILRA1, LILRA2, LILRB1, LILRP2, LAIR2, KIR3DX1, ZFAT-AS1, LAIR1, LILRA4, PTPRH, CDC42EP5, LENG9, MIR30D, MIR30B, TTYH1, LENG8, ZC3H3, ANK2, LOC400684, JRK, ZNF507, DPY19L3, TYW2,
ZNF7, CAPN12, PTP4A3, CD22, ZFTRAF1, ZNF250, ANXA13, MPP4, LINC00904, FBXO27, FBXO17, SARS2, MRPS12, ZNF30, PDCD2L, UBA2, GPI, GARRE1, SNTB1, ZNF784, KCNK9, SPINT2, PPP1R14A, SBK2, SBK3,
SSC5D, SCGB2B3P, ZNF628, NAT14, ISOC2, SHISA7, ZNF865, ZNF524, FFAR1, ZNF579, FIZ1, TMEM150B, KMT5C, IL11, GARIN5B, TMEM190, COX6B2, MAL2, KCNK6, C19orf33, CATSPERG, YIF1B, IFNL3, SYCN, GMFG,
LRFN1, NCCRP1, TMC4, HNRNPA1P10, MBOAT7, LINC03103, LGALS4, LOC644189, ZNF383, NCR1, LGALS7B, LOC100505835, TNFRSF11B, EPS8L1, LILRB2, DNAAF3, MIR4752, PPP1R12C, SYT5, ZNF850, EIF3K, COMMD5, ECH1, SIRT2, HNRNPL,
RINL, NFKBIB, CCER2, UQCRFS1, DYRK1B, ZNF780B, PLEKHF1, ZNF780A, PSMC4, ZNF546, POP4, C19orf12, LINC00906, LEUTX, SAMD4B, LGALS14, CLC, SUPT5H, TIMM50, RPS16, DLL3, PLEKHG2, MED29, ZFP36, MIR4530,
PAF1, ZNF581, EPN1, CCDC106, ZNF580, SLC7A10, CEBPA, CEBPA-DT, CEBPG, LRP3, UBE2S, FER1L6-AS1, RPL28, TMEM238, LOC286094, HHLA1, FCAR, CHRAC1, MIR641, PAK4, TSHZ3, ZNF790, NSMCE2, EID2B, EID2,
LOC100129935, SELENOV, LGALS16, LGALS17A, LGALS13, MIR4472-1, ZNF284, LILRA5, LILRB4, NDRG1, TNNI3, KHDRBS3, MIR3921, LGALS7, ZNF567, MAP4K1, ACTN4, LOC728752, ZNF566, LSM14A, ZNF529, ZNF382, ZNF260, FBL, U2AF2,
NLRP9, GPATCH1, RHPN2, FAAP24, KIR2DL3, SERTAD1, SERTAD3, GPIHBP1, DNAAF11, ADCY2, TTC9B, CCNP, PLD3, HIPK4, PRX, ZNF790-AS1, LOC100379224, ZNF225, ZNF224, ZNF234, ZNF45, ZNF221, ZNF155, ZNF230, ZNF536,
ZNF112, ZNF235, ZNF222, ZNF223, ZNF585B, ZNF585A, NLRP7, NLRP4, ZNF285, ZNF623, VSTM2B, MAP3K10, URI1, TDRD12, NUDT19, SLC7A9, RGS9BP, CHST8, AKT2, C19orf47, EPB41L4B, PHF20L1, ZNF345, ZNF226, ZNF227,
ZNF233, RYR1, LOC100505715, RPS9, CYRIB, ZNF420, NLRP13, TNNT1, CCN4, FOXD4L3, ZNG1E, GP6, AGO2, BLVRB, ZNF461, ZFP82, ZNF576, CADM4, ZNF428, SRRM5, SHKBP1, ZNF829, ZNF404, MROH5, EXOSC5,
B9D2, TMEM91, BCKDHA, TGFB1, ZFAT, MIA, SNRPA, RAB4B, MIA-RAB4B, EGLN2, RAB4B-EGLN2, PEPD, PSG3, PSG8, PHLDB3, LYPD3, ETHE1, ZNF575, SMG9, IRGC, KCNN4, PLAUR, LYPD5, PINLYP, IRGQ,
LTBP4, NLRP5, ZNF71, ZNF470, SMIM17, ZNF283, ZNF568, CYP2A13, B3GNT8, AXL, ERICH4, DMAC2, CYP2S1, CYP2B7P, NLRP8, SLA, CMSS1, FILIP1L, ATP1A3, LYPD4, RABAC1, CD79A, DMRTC2, ARHGEF1, RPS19,
APOE, NECTIN2, TOMM40, BCL3, CEACAM16, GALP, CEACAM8, CEACAM19, MIR4531, ACTMAP, COQ8B, NUMBL, FBXO46, ZFP28, ZNF835, IGSF23, MIR642B, MIR642A, ZNF180, ZNF229, FNDC3B, CCDC97, HNRNPUL1, DMWD, DMPK,
CEACAM7, CEACAM21, CEACAM4, CEACAM6, CEACAM3, ZNF574, GRIK5, ST3GAL1, CBLC, TRAPPC6A, APOC4-APOC2, ZNF296, APOC1P1, PPP1R37, GEMIN7, APOC1, RELB, CLASRP, APOC4, BCAM, APOC2, BLOC1S3, EXOC3L2, ZSCAN5A, ZSCAN5B,
CEACAM1, ZNF787, ZNF444, ITPKC, MAG, GIPR, PRG1, QPCTL, SNRPD2, TEX101, ASAP1, LOC388553, SIX5, PTK2, ZNF667-AS1, ZNF471, ZNF583, ZNF582-DT, GPR4, MIR330, EML2-AS1, EML2, ZNF542P, KIR3DL3, TRPS1,
CYP2G1P, RDH13, CEACAM5, CEACAM22P, CLPTM1, PVR, NKPD1, ZNF526, ERF, GSK3A, CXCL17, CEP89, MYO5B, SPTBN4, MIMT1, XRCC1, PEG3, ZIM2, PEG3-AS1, ZNF667, ERCC1, POLR1G, PPM1N, FOSB, RTN2,
PPP1R13L, ZNF737, MIR4323, LOC100505622, DEDD2, EFR3A, C1orf94, CD177, FAM135B, PCAT19, VASP, CYP2F1, CYP2B6, CEACAM20, FER1L6, LIPE, CNFN, TMEM145, ZNF460, AURKC, ZNF805, KIR2DL1, VN1R1, ZNF17, ZNF749,
SAMD12, POU2F2, MARK4, CKM, TG, CIC, PRR19, PAFAH1B3, WDR88, SIRPB1, ZNF264, DUXA, ZIM3, ZNF582, ZNF772, ZNF548, ZNF304, TRAPPC2B, ZNF547, ZNF543, GFUS, NLRP11, MEGF8, LY6D, NHLRC4,
PIGQ, ZNF804B, USP29, ZNF134, ZNF416, ZIK1, ZNF530, ZNF586, ZNF776, FKBP1AP1, ZNF256, ZNF549, ZNF550, OPA3, RFPL4A, ZNF8, ZSCAN22, PRR35, ZNF773, MTSS1, ZSCAN4, ZNF211, ZNF671, LINC00235, MIR5587,
ZNF274, ZNF544, MIR3176, CAPN15, ZNF419, ZNF551, ZNF154, ZNF552, ZNF587, C19orf18, LOC100128398, ZSCAN1, ZNF587B, ZNF418, ZNF606, LYNX1, RAB11FIP3

Set: NB4
